Organism: Homo sapiens
Source: Enrichr library GO Biological Process 2026
Set type: genes annotated to a Gene Ontology biological process
Resource: http://www.geneontology.org/

Genes (9):
- OTULIN (OTU deubiquitinase with linear linkage specificity)
- RIPK2 (receptor interacting serine/threonine kinase 2)
- RELA (RELA proto-oncogene, NF-kB subunit)
- LACC1 (laccase domain multifunctional purine nucleosidase 1)
- IRGM (immunity related GTPase M)
- INAVA (innate immunity activator)
- XIAP (X-linked inhibitor of apoptosis)
- NOD2 (nucleotide binding oligomerization domain containing 2)
- IRF5 (interferon regulatory factor 5)

Gene list: Nucleotide-binding Oligomerization Domain Containing 2 Signaling Pathway (GO:0070431)
